Organism: Caenorhabditis elegans
Source: WormEnrichr library Coexpression Predicted GO Biological Process 2018
Set type: genes predicted for the term from their co-expression with genes already linked to it

Genes (143):
- aap-1 (SH2 domain-containing protein)
- ani-1 (Anillin-like protein 1)
- apc-1 (Anaphase-promoting complex subunit 1)
- apc-17 (Anaphase-promoting complex subunit 1)
- apr-1 (Adenomatous polyposis coli protein;Adenomatous polyposis coli protein-related protein 1)
- aspm-1 (Calponin-homology (CH) domain-containing protein)
- athp-2 (Bromodomain adjacent to zinc finger domain protein 1A)
- atl-1 (Serine/threonine-protein kinase ATR;non-specific serine/threonine protein kinase)
- atm-1 (Serine/threonine-protein kinase ATM)
- bmk-1 (Kinesin-like protein)
- C17G10.1 (uS12 prolyl 3-hydroxylase)
- catp-6 (Cation-transporting ATPase 13A3;Cation-transporting P-type ATPase N-terminal domain-containing protein;putative cation-transporting ATPase catp-6)
- cep-1 (Transcription factor cep-1)
- cfp-1 (CXXC-type zinc finger protein 1)
- cid-1 (4Fe-4S ferredoxin-type domain-containing protein)
- cku-70 (Ku domain-containing protein)
- clk-2 (Telomere length regulation protein clk-2)
- coh-3 (Rad21/Rec8-like protein C-terminal eukaryotic domain-containing protein)
- coh-4 (Rad21/Rec8-like protein C-terminal eukaryotic domain-containing protein)
- cpsf-3 (Cleavage and polyadenylation specificity factor subunit 3)
- crml-1 (CARMIL pleckstrin homology domain-containing protein)
- cua-1 (P-type Cu(+) transporter)
- czw-1 (Centromere/kinetochore protein zw10 homolog)
- dcr-1 (Death-promoting deoxyribonuclease)
- ddb-1 (DNA damage-binding protein 1)
- dhc-1 (Dynein heavy chain, cytoplasmic)
- dna-2 (DNA replication ATP-dependent helicase/nuclease DNA2)
- drh-3 (Helicase ATP-binding domain-containing protein)
- drp-1 (Dynamin-1-like protein drp-1)
- drsh-1 (Ribonuclease 3)
- ego-1 (RNA-directed RNA polymerase)
- elpc-1 (Elongator complex protein 1)
- emb-5 (Suppressor of Ty 6 homolog)
- eri-1 (3'-5' exonuclease eri-1)
- F25G6.9 (Signal recognition particle 14 kDa protein)
- F52C6.3 (Ubiquitin-like domain-containing protein)
- F56D2.2 (RBR-type E3 ubiquitin transferase)
- fcd-2 (FANCD2)
- gcn-2 (Eukaryotic translation initiation factor 2-alpha kinase gcn-2)
- gld-3 (Defective in germ line development protein 3)
- glp-1 (glp-1/Notch intracellular domain)
- gon-4 (GON-4-like protein)
- gro-1 (C2H2-type domain-containing protein)
- hcf-1 (Host cell factor homolog hcf-1)
- hcp-1 (HoloCentric chromosome binding Protein)
- hcp-2 (HoloCentric chromosome binding Protein)
- hcp-4 (HoloCentric chromosome binding Protein)
- him-1 (Structural maintenance of chromosomes protein 1)
- him-17 (High Incidence of Males (increased X chromosome loss))
- him-18 (SAP domain-containing protein)
- hira-1 (Protein HIRA;Protein HIRA-like C-terminal domain-containing protein)
- hsr-9 (Protein hsr-9)
- htp-3 (HORMA domain-containing protein)
- icp-1 (Inner centromere protein ARK-binding domain-containing protein)
- imb-2 (Importin N-terminal domain-containing protein)
- ints-1 (Integrator complex subunit 1 RPB2-binding domain-containing protein)
- ints-2 (INTegrator complex Subunit homolog)
- isw-1 (Chromatin-remodeling complex ATPase chain isw-1)
- K12D12.5 (RNase H domain-containing protein)
- kin-18 (Serine/threonine-protein kinase SULU)
- klp-19 (Kinesin-like protein klp-19)
- lem-3 (Ankyrin repeat and LEM domain-containing protein 1 homolog)
- let-363 (Target of rapamycin homolog)
- lex-1 (Tat-binding homolog 7)
- lin-35 (Retinoblastoma-like protein homolog lin-35)
- mcm-10 (Protein MCM10 homolog)
- mcm-4 (DNA replication licensing factor mcm-4)
- mel-28 (Protein mel-28)
- mes-3 (Polycomb protein mes-3)
- mes-4 (Histone-lysine N-methyltransferase mes-4)
- met-2 (Histone-lysine N-methyltransferase met-2)
- mog-7 (GCF C-terminal domain-containing protein)
- mre-11 (Double-strand break repair protein mre-11)
- msh-2 (DNA mismatch repair proteins mutS family domain-containing protein)
- msh-5 (MutS protein homolog 5)
- msh-6 (DNA mismatch repair protein)
- mtk-1 (Protein kinase domain-containing protein)
- mtr-4 (mRNA transport homolog 4)
- mus-101 (BRCT domain-containing protein)
- mut-7 (Exonuclease mut-7)
- nasp-2 (Tetratricopeptide SHNi-TPR domain-containing protein)
- nfi-1 (Nuclear factor I family protein)
- nmy-2 (Myosin-11)
- nop-1 (Pseudocleavage protein nop-1)
- npp-10 (Nuclear pore complex protein Nup98)
- npp-14 (Nuclear pore complex protein 14)
- npp-15 (Nuclear pore complex protein 15)
- npp-21 (TPR_MLP1_2 domain-containing protein)
- npp-3 (Nuclear Pore complex Protein)
- npp-6 (NUP160 middle TPR domain-containing protein)
- nrde-1 (Dynein regulatory complex subunit 7;SWIM-type domain-containing protein)
- parg-1 (Poly(ADP-ribose) glycohydrolase 1;poly(ADP-ribose) glycohydrolase)
- parn-1 (3'-5' exoribonuclease parn-1)
- pash-1 (DRBM domain-containing protein)
- pgap-1 (GPI inositol-deacylase)
- plk-1 (Serine/threonine-protein kinase plk-1)
- pold-1 (DNA polymerase delta catalytic subunit)
- pole-1 (DNA polymerase epsilon catalytic subunit)
- polq-1 (DNA polymerase theta)
- prp-8 (Pre-mRNA-splicing factor 8 homolog)
- R05D3.12 (DNA topoisomerase 2;Putative DNA topoisomerase 2, mitochondrial)
- rad-50 (DNA repair protein rad-50;Zinc-hook domain-containing protein)
- rcor-1 (REST corepressor rcor-1)
- rcq-5 (ATP-dependent DNA helicase)
- rga-3 (Rho-GAP domain-containing protein)
- rgr-1 (Mediator of RNA polymerase II transcription subunit 14)
- rod-1 (Kinetochore-associated protein rod-1)
- rpa-1 (putative replication factor A 73 kDa subunit)
- rrf-3 (RNA-directed RNA polymerase)
- rtel-1 (Regulator of telomere elongation helicase 1 homolog)
- scc-1 (Sister chromatid cohesion protein 1)
- sep-1 (Separin homolog sep-1)
- sftb-1 (Splicing factor 3B subunit 1 domain-containing protein)
- sin-3 (Paired amphipathic helix protein sin-3)
- sinh-1 (Stress-activated map kinase-interacting protein 1 homolog)
- slx-1 (Structure-specific endonuclease subunit SLX1 homolog)
- smc-4 (Structural maintenance of chromosomes protein 4)
- smg-3 (MIF4G domain-containing protein)
- smgl-2 (ATP-dependent RNA helicase DHX34)
- spd-2 (Spindle-defective protein 2)
- spd-5 (Spindle-defective protein 5)
- spt-16 (FACT complex subunit spt-16)
- srgp-1 (Rho-GAP domain-containing protein)
- sun-1 (Sun domain-containing protein 1)
- T16G12.6 (Exportin-T)
- tbc-2 (PH domain-containing protein)
- tbcd-1 (Tubulin-specific chaperone D)
- teg-4 (Splicing factor 3B subunit 3)
- tftc-3 (TPR_REGION domain-containing protein)
- tim-1 (Protein timeless homolog)
- tpp-2 (Tripeptidyl-peptidase 2)
- tra-2 (Sex-determining transformer protein 2)
- trr-1 (Transcription-associated protein 1)
- ubq-1 (Ubiquitin-related)
- ubr-5 (E3 ubiquitin-protein ligase UBR5)
- ulp-1 (Sentrin-specific protease)
- wee-1.3 (Membrane-associated tyrosine- and threonine-specific cdc2-inhibitory kinase wee-1.3)
- wrn-1 (ATP-dependent helicase wrn-1)
- xpo-7 (Exportin-7)
- zen-4 (Kinesin-like protein)
- ZK973.1 (S1 motif domain-containing protein)
- ztf-8 (C2H2-type domain-containing protein)
- zyg-9 (Zygote defective protein 9)

Gene list: production of siRNA involved in RNA interference (GO:0030422)
